Organism: Homo sapiens
Source: ChEA3 tissue library, heart
Content: genes co-expressed with the factor in samples of this tissue

Co-expressed genes (300):
ANTXRLP1 RP11-342A23.1 HMGB3P20 AC025263.3 RP11-307N16.6 UBE2Q2P11 HMGN2P38 RP11-686G8.1 FAM238B RFPL1 LGALS9B RP11-98L12.2 AC007272.3 RP11-741G21.1 NBPF4 RP11-58C22.1 RP3-370M22.8 KRT89P RP11-100G15.10 CLEC20A NCOR1P1 TSSK2 FDPSP7 PTMAP4 RBM8B
OR2A42 AMY1B RP11-340E6.1 IGHE SFTA2 OR4N2 RPL23AP74 NBPF5P LDC1P RP11-690I21.3 GS1-600G8.4 RP11-132M7.2 RP11-404P21.9 CFAP99 ENPP7P1 RP11-506B6.7 CYP2G1P NKX2-1 RP11-211N8.3 EEF1DP2 KRT6B AC018735.1 CTD-2575K13.6 TSGA13 RP11-131M6.1
GJB5 GPAA1P1 PPP1R2P10 SLC25A24P1 HMGN2P36 RP3-369A17.2 SFTA3 XXBAC-BPG32J3.20 RP11-613H2.1 RP1-37E16.12 ACSM5P1 PARP4P3 CATSPERZ RP11-618P13.1 RSU1P2 RP11-402G3.5 AGAP13P CPHL1P AC213203.1 ACKR5 LRRC37A11P RP11-74M13.5 C5orf67 KRT8P47 RP3-511B24.5
BAGE2 RP11-464D20.2 UBE2L4 CFAP47 LYPD8 PTP4A1P6 RP11-77K12.5 NUS1P2 BMS1P12 LY6D RP11-6L6.2 OR52V1P TMED11P CSAG2 CXorf49 CXorf49B ZNF705A RP11-265D19.6 RP5-875O13.7 NR2E3 TRIM26BP RP11-680E19.1 ZP3RP TRGV2 ALDH3B2
OR6U2P RPL13P6 RP11-119H12.5 RP11-346J10.2 RP11-478C6.2 AC144568.4 DPPA2P4 LINC00431 ZBTB32 RP3-401D24.1 DRC11L TP53TG3 TMEM191B RP3-465N24.5 RP11-73B2.6 SIGLEC22P RP11-402P6.13 AC010731.4 RP11-119J18.1 ALDH3A1 TSSK1B FAM86FP SPDYE18 RPS10P14 RNF186
RBBP4P2 RP11-403P17.5 RP4-803A2.2 AC000095.12 CPO IGKJ2 AC130709.1 ST13P15 SCGB1A1 AP005242.1 PFN1P3 PFN1P4 ZNF705EP OFD1P6Y ENO4 CLDN34 BMS1P21 RP11-204M4.2 RP11-145E5.5 AC090958.5 RP11-551L14.8 RP11-214K3.25 ENPP7P7 RP11-369J21.13 TPBGL
FAM90A26 IL36RN RNASE3 KRTAP5-2 MUC5B F11 INHCAP ENPP7P4 FAM3D TMEM61 RP11-23J9.6 RP11-69H7.2 NUPR2 CTC-459F4.6 TMEM238L ARSLP1 PPP1R42 OR2A1 CTD-2285G11.1 RP11-495P10.10 AP002884.2 RP5-937E21.8 COX7BP2 MT1DP ST3GAL1P1
NLRP11 HNRNPCP2 FAM238A RP11-885B4.2 SNX18P26 GPR79P RP11-403I13.4 HMGN2P27 TRGV1 RP11-250H24.2 CTC-295J13.3 RP11-1221G12.2 CTD-2207L17.1 PKD1L3 RP11-702H23.2 AC005779.2 RP11-17M15.2 PRYP3 ANTXRL NBEAP1 RP1 DPYS TPTE2 HNRNPCP3 AC092798.2
GS1-259H13.13 DEFB109D KRT6C GLUD1P2 LMO7DN AC016582.2 RP11-475I24.9 RBMY2BP LA16C-60H5.7 TRPM5 RP11-6B6.3 RPS21P4 CH17-478G19.2 VENTXP6 PFN1P6 XXBAC-BPG181B23.6 RP11-425L10.1 DMBT1 MGAM2 RP4-614O4.11 BP-2171C21.2 TTC36 HCG22 OR8T1P RP11-84A14.6
FAM187B2P PTPRVP GOLGA8M ERICH6 RP11-506K19.1 CH17-385C13.2 FAM25A RP11-1036E20.7 KRT18P34 RP11-15B24.3 IMPA1P1 IGKJ1 UGT2B10 RPL23AP64 ZBTB45P1 DEFB109B RP11-382B18.5 SMURF2P1 ULK4P2 MRPL35P3 DNAAF19 PRSS51 NUP210P3 PYY2 LRCOL1
RP11-353N4.5 UGT1A6 OR5BK1P SAA4 TEX21P SLC6A21P ULK4P3 TMED6 RAB40AL ULK4P1 ATP13A5 CEACAM20 ACOT6 AC243587.1 HMGN2P5 RP3-391O22.3 ZNF839P1 C3orf85 RASA4DP FAM91A3P XX-FW81066F1.2 PPP1R2P1 CCDC179 RP5-1173I20.1 CTD-2649C14.1
CTC-312O10.2 RP11-407P15.1 MUC22 AGAP10P CYP4F2 AC005838.2 KRT6A PGBD4P3 RPL23AP34 RP11-343C2.9 ERLEC1P1 TP53TG3D OR6E1P AC005752.10 RP11-213G2.1 ACMSD KRT13 RP11-274B21.13 AQP2 ANKRD20A11P OR7E126P MIPEPP3 AMY1A CTD-2547E10.6 TAT

Transcription factor: ASCL5 (achaete-scute family bHLH transcription factor 5)
